Organism: Schizosaccharomyces pombe
Source: PomBase single-locus phenotype annotations

Genes whose perturbation gives this phenotype (1):
- myh1 (DNA adenine glycosylase Myh1): myh1-I261A,E262Q (amino_acid_mutation, Not assayed or wild type, Enzyme assay data) PMID:24559510

Phenotype: decreased phosphodiesterase I activity
A molecular function phenotype in which the observed rate of phosphodiesterase I activity is decreased.
Identifier: FYPO:0003240
Synonyms: reduced phosphodiesterase I activity
Parent terms: is a decreased catalytic activity; is a abnormal phosphodiesterase I activity
